PANC0203
Homo sapiens, Harmonizome dataset DepMap CRISPR Gene Dependency

Pancreatic Adenocarcinoma cell line (Cancer Dependency Map)

Link: https://depmap.org/portal/cell_line/ACH-000042
Set type: cell line
Association: gene-cell line associations by sensitivity of cell line to gene knockdown
Measurement: relative cell proliferation

Genes (252):
CCDC157, SEC14L6, MGAT3, TAB1, SYN3, CYTH4, APOL1, HORMAD2, HRH4, TPST2, SLC7A4, GRK3, ID1, ADA2, EHHADH, FOXRED2, NCF4, SSTR2, UPB1, HEPHL1, SYNGR1, TIMP3, HIC2, LZTR1, OR51B4,
VPREB1, TMEM150C, GALNT18, CABLES1, TEF, PTPN5, CYP26B1, CASTOR1, ZNF74, KCTD1, CRYBB1, ADORA2A, GAL3ST1, RAB37, MPPE1, DGCR2, LRRC15, OR9Q2, CAMK1G, MELTF, HMOX1, SLC38A12, PKN3, EFCAB3, MAP3K2,
TBC1D10A, SDSL, FERMT1, TM2D3, KCNK9, LRRC75B, NXPH3, IFIT2, CBY1, SGSM1, ADCY8, CASKIN2, DNHD1, ART5, DOCK5, LMAN2, CRYGS, SUPT3H, GPR142, ISX, RXRA, TRAF7, RMC1, APOBEC3G, MAGEB17,
TM2D1, CRYBA4, ZMYND15, LIF, OR5B21, MRGPRE, WDR53, AP3M2, SSBP4, AP5S1, PTP4A2, MAST3, SLC22A25, SUSD2, COMMD9, AVP, RASD2, TM2D2, BRME1, DENND3, CFAP97D1, GGT5, DYNC1LI2, KCTD17, ARNT,
GDF1, HRG, OR4D2, JADE2, E2F1, SP6, SCPEP1, SPATA3, RAF1, GMEB2, TSC1, DAO, KLF3, HPS1, GAB1, C3orf70, SDK2, SYT9, OR9A2, AIP, SUGP2, FBXO42, OR4A5, KCTD2, RHBDF2,
ARHGAP25, OR4F15, ENPP2, WDR93, FAM20A, CCDC180, ZDHHC19, LRIT3, NAALADL1, BBS1, HAPLN4, FADD, TTYH2, SLC22A12, ATOX1, SOX9, EML3, NFKBIL1, ZFR, IFT27, CLDN16, OR2AE1, SLC22A6, MED25, OR5B12,
CDC25B, JUNB, PGLYRP2, GLTP, ALX4, XKR7, PLAC8, ASPM, CPA5, HEXIM2, CACNA1I, AANAT, CALCB, CATSPER3, NPAS4, FSCN2, UAP1, FER1L6, CYB5R2, APOD, UBQLNL, CCDC87, HSPA12B, SCGB1A1, GJB2,
AIFM3, GSDME, CRYGB, APOBEC3A, PDZD4, SCARF2, GGTLC1, VPS4B, TVP23A, KLHDC8A, FKBP8, HNRNPD, RNF215, OLFML1, YJEFN3, OR13F1, USP29, CNTROB, MS4A15, CEBPB, PER2, MYBPH, PIR, GML, TSPOAP1,
KSR2, CXCL14, TAS2R60, SLC25A10, KCNC1, NOX1, TSC2, KIF26A, PLAGL2, AP3S1, ABCA4, ELFN2, ANXA13, MPP2, MYCBPAP, GPR35, RSPO2, KCNH6, CA10, EFHD1, SERPINA7, CD300A, BGN, SLC22A11, GRIN2C,
RASSF2, VPS35L, ANGPTL1, SNX11, KCNN1, NGFR, C22orf31, ARMC9, TGM3, OR56B1, RAC3, TSPAN11, NCR3LG1, EMP2, LOC391003, ZNF101, EDF1, SHOC2, USP32, FES, ARHGEF7, LOXL3, MYO1H, SPEF1, ASPSCR1,
ACOT12, POU5F2
